Organism: Mus musculus
Source: MSigDB 2026.2.Mm, GO cellular component

Members (34):
Pdlim3, Myo3a, Myo1c, Pdlim5, Tmsb15b2, Arpc3, Bloc1s6, Myo1a, Pdlim2, Actg1, Tmod3, Specc1l, Pdlim4, Dpysl3, Apc2, Map3k1, Arpc2, Myo6, Jam3, Myo18b, Myo1f, Tmsb15b1, Pdlim7, Carmil1, Cd2ap,
Kptn, Specc1, Tmsb15a, Pdlim1, Nckap1, Ldb3, Rac3, Dusp22, Espn

Gene list: GOCC_FILAMENTOUS_ACTIN
filamentous actin
Exact source: GO:0031941
